GRHL1 (grainyhead like transcription factor 1)
Homo sapiens, ChEA3 tissue library, skin

Content: genes co-expressed with the factor in samples of this tissue

Co-expressed genes (299):
DSC3, ANKRD22, CERS3, DSP, POF1B, RDH12, ABCA12, SPINK5, ABLIM1, BSPRY, NOD2, DSG1, GSDMC, BICD2, SCEL, GSDMA, PALMD, DMKN, PLA2G4E, ATP6V1C2, GGT6, BNIPL, TTC39B, CYP4F22, ZBTB7C,
MUC15, SACK1B, NECTIN4, ELOVL7, CWH43, TIAM1, PPL, RAB27B, IL20RA, IDE, EGLN3, ZNF750, SDR16C5, ARAP2, VAV3, IL36R, PERP, SLC5A1, CASZ1, RAPGEF5, TMPRSS13, IPPK, FHIP1A, ARHGAP32, LIPK,
CLCA2, ALDH3B2, PKP1, PTPN3, IFFO2, TRIM29, PLB1, PIK3C2G, CLIP1, SH3RF2, TRPV3, MAST4, DSC1, ATP13A4, DUOX1, PRRG4, MFSD6, LGALSL, ELOVL4, DOCK9, ESYT3, RELCH, GRHL3, TMEM154, DUOXA1,
MYO5B, ARHGEF37, PDZD2, KDM7A, PATJ, GAREM1, PELI1, PLA2G4F, CTNND1, PPP2R2C, GCOM1, SDR42E1, TINCR, AZGP1, LIPM, SPTSSB, ASPRV1, IL22RA1, EMP2, PLBD1, SYNE2, ARL5A, TMPRSS11F, CLDN1, SACK1F,
ALDH2, GPR157, XKRX, EXPH5, FRMD4B, ITM2B, CEBPA, EVPL, CREG1, HECTD1, WFDC5, FLG, RORA, ZNF770, RNF144B, FLG2, PIK3C2B, FAM25A, ACOX1, TTC22, STRN, SACK1C, CAST, NEBL, IL1R2,
MAPK13, PLXDC2, HSPA4L, DENND2C, KRT10, TET2, CAPNS2, RALGAPA2, ADAP2, TMEM184A, UNC93A, ALDH3A2, ANKRD35, PPP1R13B, AFDN, IL36RN, HOPX, TMEM79, PLD1, EXOC6B, KLF3, PTGER3, TNFSF10, NIPAL1, CYP2C18,
RASSF5, FAM110C, PLEKHG1, GAB1, CASP1P2, KLK11, PPM1L, LIPN, CST6, MPZL3, IMPA2, LRATD1, FABP5, PPFIBP2, HR, ZNRF2, ITSN2, PNRC1, VPS13D, ANXA9, TC2N, MAP7, CRYBG1, LY6D, CPEB4,
LYPD3, KRT78, CASP14, ATP11B, AQP3, KIF13B, DSC2, RASAL1, DGAT2, TGM5, DEGS2, GJB6, KRT80, BDH1, OTUB2, HOMER2, SLC39A2, PIM1, PTPRE, OSBPL2, C1orf21, BICDL1, ACP3, PRXL2A, MAB21L4,
KLF8, BICDL2, ARHGEF12, PLA2G2F, RAPGEFL1, KRT1, SBSN, CXADR, DEFB1, PSAPL1, CD207, TPRG1, ABHD5, SLC28A3, ESRP2, ADGRF4, CELSR2, HIPK3, PLA2G4B, IL18, SMPD3, RALGAPA1, ATL2, NIPAL4, CA12,
CRYBG2, CHP2, ZNF91, C6orf132, DSG3, SERPINA12, RHOV, EFNA3, GRHL2, RDH13, B4GALNT3, CALML3, ARHGEF4, SVIL, NDRG2, MEGF9, KIAA1671, ALOX12B, GK5, EPHX3, AQP9, PARD6G, NIPAL2, TMT1A, SDR9C7,
ATG9B, ARG1, MPZL2, RP11-255H23.2, HOOK1, DIP2B, AZGP1P1, BARX2, KLK7, FAM135A, MYCBP2, FLVCR2, CCDC186, LYPD5, ACSL1, ZNF117, NCCRP1, JMY, GCSAM, EPS8L1, ACSBG1, FOXN1, CXCL14, CDC42BPG, SPTBN2,
SLC22A23, MPP7, ITPR2, A2ML1, GATA3, DOP1A, MACF1, CRYBG3, PARM1, CARD18, CDS1, FGFR3, CD36, ANKHD1, PTK6, RAPGEF4, SPOPL, LAD1, CDSN, EMB, RALBP1, TTC39A, RAET1E, SLC15A1
